# M2 macrophage, Soft tissue, Undifferentiated pleomorphic sarcoma

Organism: Homo sapiens
Source: CellMarker 2.0
Tissue: Soft tissue
Condition: Undifferentiated pleomorphic sarcoma

Marker genes (1):
- CD163 (CD163 molecule): experiment (PMID 33254023)

Cell Ontology: CL:0000890
Papers: High throughput profiling of undifferentiated pleomorphic sarcomas identifies two main subgroups with distinct immune profile, clinical outcome and sensitivity to targeted therapies. EBioMedicine 2020 (PMID 33254023)
